Organism: Homo sapiens
Source: Enrichr library Rummagene transcription factors
Set type: gene sets mined from supplementary tables of open-access papers
Resource: https://rummagene.com/

Genes (11):
CHD4, EGR1, FOS, GATA2, IRF3, MXI1, NR2C2, RXRA, STAT1, TCF12, ZEB1

Gene set: PMC7426400-Data Sheet 1.docx-15-ARID3A ARID3A
Study: PMC7426400
